Organism: Homo sapiens
Source: ChEA3 tissue library, osteoblast
Content: genes co-expressed with the factor in samples of this tissue

Co-expressed genes (299):
ADH1B, AC114755.3, RIPOR3, BHLHE22, CRABP1, BRINP2, EPHB6, SOD3, ZNF519P3, ALDH1A1, CFAP126, CHRDL1, MASP1, ADH1A, APCDD1, SIM1, REXO1L2P, PTK2B, CYP7B1, RASL11B, ADGRD1, RASL11A, OR7E4P, IRS2, TTTY25P,
SAA2-SAA4, ADAM33, RP11-78F17.3, TCIM, ISL2, IRAK3, PRIMA1, PRSS59P, FBLN2, GPRC5B, ADM, LMTK3, RAB3D, OR7D4, SOD2, FOXF2, PLEKHA6, APOD, F10, TWIST2, S1PR3, STOM, OTULINL, HSD11B1, CLDN7,
CD79B, RARRES1, CLU, SYPL2, DPT, DAB1, SORBS1, ASTN1, CLIC6, MEIS1, FOXF1, FBLN1, C1R, SECTM1, SLC10A6, TBX4, ACVRL1, TRANK1, SOCS1, TLE1, CEBPD, MARCHF10, POM121L7P, CD7, ADRA1B,
CIMAP1B, KRT8P48, PDK4, C3, MAB21L1, MBL1P, SHOX2, LINC02572, OLFM4, GRK5, PISD, FAM167B, GLUL, PDZK1IP1, GLDN, CNNM1, ROM1, POU2AF3, RASL12, NYNRIN, BMP4, SAA2, TBX5, SLC39A8, RGL3,
EDNRB, ADCY3, OR13C2, C1S, SFRP1, TNFAIP2, RP11-589F5.4, SLC40A1, CYP19A1, HCG4P11, C1QTNF1, GALNT15, RP11-15E1.6, DKK1, C1RL, SALL1, SHC3, YPEL4, CAPN3, JAK3, WNT2, CEBPB, EIF4A2P3, POM121L9P, CSF1,
ZFP36, IL15RA, HLA-H, ECE1, MAOA, SERPING1, STAT5B, ZBTB16, MBL3P, ANO4, AADACL4, RP11-111F16.2, LY75-CD302, GRIA1, CFD, MYLKP1, POM121L3P, GDPD5, CBX7, GGTLC2, ELF3, RGCC, ADGRA2, PGM5, ACBD4,
PKD1L2, STRA6, TDRD10, OPRL1, CHRM2, RBMS1P1, SERINC2, TBKBP1, EIF4BP2, TMT1A, RP11-396M11.1, ATXN7L2, RP3-509I19.1, PIK3R1, SLC26A6, PLXNC1, MAP3K12, LDB1, CLDN23, OAF, KRT38, TNFSF13B, CP, EEPD1, C10orf105,
KCNIP2, POM121L1P, METTL25B, EHD3, SNX19P2, AVIL, CHKB-CPT1B, SNCAIP, ADHFE1, PLB1, ACSS1, SAA1, SLC7A7, AC073610.5, FAM107A, PGM5P4, CPXM2, TRABD2A, COL7A1, HOXC13, CD1D, TMEM140, TMOD1, DAPK2, TNFSF14,
XPC, FRAS1, OBSL1, ITPKC, RP11-44N12.4, SMPDL3A, COL16A1, ENGASE, LGALS9, ABCB10P1, OR11K1P, OR4K1, PRAMEF15, RP11-384D10.1, SIGLEC5, AC008132.14, AC010492.5, BMP6P1, DPPA2P2, FDPSP6, IGKV1-13, KRTAP9-4, LGALS9DP, MPTX1, OR10G4,
OR11H2, OR4A44P, OR4K2, OR4K5, OR5AN2P, OR6C76, OR7E111P, OR7E39P, OR7E93P, RP11-252C24.2, RP11-310A13.2, RP11-326K13.2, RP11-467M13.2, RP11-486O13.3, RP11-680G24.1, RP11-72M10.7, RP11-790I12.6, RP13-444K19.1, SSU72L4, SUPT4H1P2, TRAV13-2, TRBV6-4, TRIM15, AC003045.1, AC005040.3,
AC005477.1, AC009947.5, AC114812.5, AC136896.2, ADAD1P2, AP000648.3, BOD1P2, BPY2, BPY2B, BPY2C, CA5AP1, CD1E, CDY18P, CHCHD2P4, CRIP1P2, CRYGA, CT47B1, CTB-14A14.1, CTB-1I21.2, CTB-47B8.4, CTC-369M3.1, CTC-523E23.9, CUX2P1, FAM166AP2, FRG2JP,
GTF3AP6, HELT, HMGN2P26, HPRT1P3, IFNA12P, IGHV3OR16-16, IGHV5-78, IGHVII-30-1, IGKV2D-10, IGLJCOR18, IGLV10-54, KRT19P3, KRTAP10-11, KRTAP13-5P, KRTAP4-3, LACRT, LL22NC03-23C6.12, MIPEPP2, MRPL57P6, MTATP6P18, MTATP6P30, MTCO1P43, MTCO3P5, MTCO3P7

Transcription factor: OSR2 (odd-skipped related transciption factor 2)
